# Myelitis, Transverse

Organism: Homo sapiens
Source: Harmonizome dataset DisGeNET Gene-Disease Associations
Set type: disease
Association: gene-disease associations curated from genetic association studies
Measurement: genetic association by data aggregation from genome-wide association and other genetic association studies

Genes (8):
- AQP4 (aquaporin 4)
- LAMC2 (laminin subunit gamma 2)
- CD27 (CD27 molecule)
- CSF2 (colony stimulating factor 2)
- MT-ND4 (mitochondrially encoded NADH dehydrogenase 4)
- RASL12 (RAS like family 12)
- MT-ND6 (mitochondrially encoded NADH dehydrogenase 6)
- MOG (myelin oligodendrocyte glycoprotein)

Link: https://www.disgenet.org/browser/0/1/0/C0026976
